UFM1 ligase activity
Bos taurus, Gene Ontology annotations

Catalysis of the transfer of UFM1 to a substrate protein via the reaction X-UFM1 + S = X + S-UFM1, where X is either an E2 or E3 enzyme, the X-UFM1 linkage is a thioester bond, and the S-UFM1 linkage is an isopeptide bond between the C-terminal amino acid of UFM1 and the epsilon-amino group of lysine residues in the substrate.

Identifier: GO:0061666
Parent terms: is a ubiquitin-like protein ligase activity; is a UFM1 transferase activity
Aspect: molecular function
Evidence codes: IEA electronic annotation; ISS sequence or structural similarity

Genes annotated directly (1):
- UFL1 (UFM1 specific ligase 1): enables, IEA; ISS
